# Proteins Involved in Cystic Fibrosis

Organism: Homo sapiens
Source: Enrichr library Elsevier Pathway Collection
Set type: genes taking part in a curated pathway
Resource: http://www.transgene.ru/disease-pathways/

Genes (72):
- ABCC1 (ATP binding cassette subfamily C member 1 (ABCC1 blood group))
- ADRB2 (adrenoceptor beta 2)
- ANXA5 (annexin A5)
- AQP2 (aquaporin 2)
- ARSB (arylsulfatase B)
- ASIC5 (acid sensing ion channel subunit family member 5)
- BCAP31 (B cell receptor associated protein 31)
- BECN1 (beclin 1)
- BPIFA1 (BPI fold containing family A member 1)
- CAMP (cathelicidin antimicrobial peptide)
- CAPN10 (calpain 10)
- CFTR (CF transmembrane conductance regulator)
- CLCA1 (chloride channel accessory 1)
- CLCA4 (chloride channel accessory 4)
- CLCN2 (chloride voltage-gated channel 2)
- CXCL8 (C-X-C motif chemokine ligand 8)
- CXCR2 (C-X-C motif chemokine receptor 2)
- CYP1A1 (cytochrome P450 family 1 subfamily A member 1)
- DEFB4A (defensin beta 4A)
- DNASE1 (deoxyribonuclease 1)
- ELANE (elastase, neutrophil expressed)
- GH1 (growth hormone 1)
- GSN (gelsolin)
- GSTM1 (glutathione S-transferase mu 1)
- GSTM3 (glutathione S-transferase mu 3)
- GUCA2A (guanylate cyclase activator 2A)
- GUCA2B (guanylate cyclase activator 2B)
- HFE (homeostatic iron regulator)
- HGF (hepatocyte growth factor)
- HMOX1 (heme oxygenase 1)
- HSPD1 (heat shock protein family D (Hsp60) member 1)
- IFNG (interferon gamma)
- IFRD1 (interferon related developmental regulator 1)
- IL1B (interleukin 1 beta)
- IL2 (interleukin 2)
- IL9 (interleukin 9)
- INS (insulin)
- KCNQ1 (potassium voltage-gated channel subfamily Q member 1)
- KNG1 (kininogen 1)
- KRT13 (keratin 13)
- KRT18 (keratin 18)
- MBL2 (mannose binding lectin 2)
- MIF (macrophage migration inhibitory factor)
- MIR155 (microRNA 155)
- MUC1 (mucin 1, cell surface associated)
- MUC2 (mucin 2, oligomeric mucus/gel-forming)
- MUC5AC (mucin 5AC, oligomeric mucus/gel-forming)
- MUC5B (mucin 5B, oligomeric mucus/gel-forming)
- NOS2 (nitric oxide synthase 2)
- P2RY2 (purinergic receptor P2Y2)
- P2RY4 (pyrimidinergic receptor P2Y4)
- P2RY6 (pyrimidinergic receptor P2Y6)
- PRNP (prion protein (Kanno blood group))
- PRSS1 (serine protease 1)
- PTGS2 (prostaglandin-endoperoxide synthase 2)
- RAB27A (RAB27A, member RAS oncogene family)
- S100A8 (S100 calcium binding protein A8)
- SERPINA1 (serpin family A member 1)
- SFTPA1 (surfactant protein A1)
- SFTPD (surfactant protein D)
- SLC26A3 (solute carrier family 26 member 3)
- SLC26A6 (solute carrier family 26 member 6)
- SLPI (secretory leukocyte peptidase inhibitor)
- SPINK1 (serine peptidase inhibitor Kazal type 1)
- STX1A (syntaxin 1A)
- TGFB1 (transforming growth factor beta 1)
- TLR2 (toll like receptor 2)
- TLR4 (toll like receptor 4)
- TLR5 (toll like receptor 5)
- TNF (tumor necrosis factor)
- TNFRSF1A (TNF receptor superfamily member 1A)
- TXN (thioredoxin)
